Organism: Homo sapiens
Source: miEAA, NPInter mature

microRNAs (21):
- hsa-miR-342-3p
- hsa-miR-1279
- hsa-miR-3154
- hsa-miR-26a-1-3p
- hsa-miR-138-1-3p
- hsa-miR-631
- hsa-miR-802
- hsa-miR-377-3p
- hsa-miR-126-3p
- hsa-miR-142-3p
- hsa-miR-137-3p
- hsa-miR-24-2-5p
- hsa-miR-484
- hsa-miR-619-3p
- hsa-miR-934
- hsa-miR-579-3p
- hsa-miR-597-5p
- hsa-miR-664a-3p
- hsa-miR-3155a
- hsa-miR-486-3p
- hsa-miR-3202

microRNA set: NCAN
